PMC10273900-pat-0090-0166-s01.pdf-7-SMAD4 SMAD4
Homo sapiens, Enrichr library Rummagene transcription factors

Study: PMC10273900
Set type: gene sets mined from supplementary tables of open-access papers
Resource: https://rummagene.com/

Genes (11):
- BRAF (B-Raf proto-oncogene, serine/threonine kinase)
- DDR2 (discoidin domain receptor tyrosine kinase 2)
- ERBB2 (erb-b2 receptor tyrosine kinase 2)
- FBXW7 (F-box and WD repeat domain containing 7)
- FGFR3 (fibroblast growth factor receptor 3)
- KRAS (KRas proto-oncogene, GTPase)
- NRAS (NRAS proto-oncogene, GTPase)
- PIK3CA (phosphatidylinositol-4,5-bisphosphate 3-kinase catalytic subunit alpha)
- PTEN (phosphatase and tensin homolog)
- SMAD4 (SMAD family member 4)
- TP53 (tumor protein p53)
